# sodium ion export across plasma membrane

Organism: Dictyostelium discoideum
Source: Gene Ontology annotations
Aspect: biological process
Evidence codes: IBA biological aspect of ancestor

The directed movement of sodium ions from inside of a cell, across the plasma membrane and into the extracellular region.

Genes annotated directly (2):
- DDB_G0267924 (Na+/K+ ATPase): involved in, IBA
- ionA (ATPase, P-type cation exchange, alpha subunit): involved in, IBA

Identifier: GO:0036376
Synonyms: sodium ion export from cell
Parent terms: is a sodium ion transmembrane transport; is a export across plasma membrane
